Organism: Mus musculus
Source: Alliance of Genome Resources disease annotations
Evidence codes: IEA electronic annotation

Associated genes (1):
- St3gal3 (ST3 beta-galactoside alpha-2,3-sialyltransferase 3): implicated via orthology, IEA based on ST3GAL3 (Hsa)

Disease: autosomal recessive intellectual developmental disorder 12
An autosomal recessive intellectual developmental disorder that has material basis in homozygous mutation in the ST3GAL3 gene on chromosome 1p34.
Identifier: DOID:0081180
Synonyms: intellectual disability, autosomal recessive 12; mental retardation, autosomal recessive 12; MRT12
Parent terms: is a autosomal recessive intellectual developmental disorder
